Organism: Homo sapiens
Source: Harmonizome dataset TargetScan Predicted Nonconserved microRNA Targets
Set type: microRNA
Association: target gene-microRNA associations predicted using nonconserved miRNA seed sequences
Measurement: association by computational motif search

Genes (514):
KIF11 CEACAM8 RBM8A MOSPD2 PSG3 PSG5 USP38 FAM111B EID2 TBC1D19 THAP10 RBM48 TMEM260 GUCY1A1 NRK MIA3 CLEC2A PTPRR B3GLCT LECT2 UBL3 NIBAN1 NAA20 FSTL1 STK17A
ZNF780B MTMR6 OR2H1 REEP5 CEMIP DAP TLR7 CYP3A7 NCAM2 LMLN TRIQK PLEKHA8 GEMIN4 PSG11 ZNF598 MTHFD1 SPARCL1 GINS4 CYP3A5 C4orf33 RBM12B PRIM1 SRR SPATA13 RAD51AP1
PLSCR1 VEZT CX3CR1 EML6 PSG2 SOS1 CYP3A4 CSGALNACT1 ZNF233 CAAP1 HEATR4 YWHAQ PDXDC1 ASCC3 MAN1A2 DHX8 TMEM60 DSC3 ZNF813 YTHDF2 HSPA1A STAM JCAD CANX ZNF589
SNTN OPRM1 KBTBD2 FAM171B EXOC8 EFEMP1 LRRC1 TMEM266 PDZD9 RCBTB1 TNFAIP3 TMEM252 GPR174 PDE10A FBXO22 AGBL1 LRRC59 SIRPD NFE2L3 NOB1 ZNF12 RNF128 NELL2 HEXIM1 STEAP2
PRDM2 CTNNB1 DMTF1 NME6 LINC02915 GABRA4 COQ10B HMGCR DNAJC9 ZNF407 ADGRF2P ZNF649 KRT38 CEP68 CLU DHRSX DGKQ IL1RAP ERAP1 PRELID2 ST6GALNAC2 ERH HLA-G TBX4 TMTC2
GCSAM SRPK1 SPRTN TTC17 DNAH14 SCN3A ADAMTS8 SLC19A3 FAT3 OSGIN2 LARGE1 DR1 FEZ1 HLA-C CTSO RPS24 GDF9 TYW5 MYOZ1 QRICH1 POU2F3 VWA5A TMEM215 YEATS4 SMC4
LGALS8 TENT4A PCDHA9 SMPDL3B MTTP HLA-B FKBP15 HS3ST2 PIK3C3 STC2 CXCL12 TMEM268 WDR33 MPL RPS6KC1 NHSL1 TAF5 ZKSCAN7 MTCH2 EVI2B SNX16 EIF4E NEXN ZCCHC4 XBP1
PARP2 IFT54 GFPT1 B3GALNT1 CDH6 LIFR KATNAL2 BORA ZDHHC5 CASTOR3P AP1M1 TRIM16L SYCP2L MAFA IKBKE KRT37 PLA2G12B GLB1L ZC3HAV1 ACSL5 STIM1 KPNA4 SFRP2 PPM1H GOLT1B
TIMM10 CLCA4 PCDHB10 WDR4 APBB2 HS3ST1 INSR MTCP1 POGLUT1 ZNRF1 NFYA UBE2L3 BCL2L15 ANKRD34B SSH1 DIPK1A CHODL KRTAP1-3 RFFL LHFPL4 TMEM123 NAPB TSFM LGALS3BP NMD3
ZKSCAN5 MIR9-1HG ZFAND4 CZIB LMBRD2 ZNF326 ADPRM ZNF292 DUT CFAP65 CDC14A TIPE1 THEMIS2 IQGAP1 ZNF146 MYB ZNF451 PCDHB12 ZNF789 SLC40A1 DAOA URB2 NOTCH2NLA CXCL8 PDE12
ZNF18 DCTN5 ARRB2 SLC35A3 CYP7B1 GRAMD1C PCDHB16 HNRNPH2 SHROOM2 ALKBH3 PCDH15 SEMA4F CEP170 PAPOLB TNFSF4 RNF20 CD274 MNX1 MEAF6 EPHA5 PIK3R5 TLN2 FGF5 SLC33A1 TEX261
FBXO3 CELF4 GRID1 SPDYA DLAT PCDHA1 HSPA9 UNC5CL RNF11 ZNF436 RALGPS1 ZNF227 CDV3 SLC6A2 HSPB6 DRP2 BATF2 RAD51B DYRK3 NET1 DSCC1 SCML4 CTCF FAM169A SDK1
ZKSCAN2 NEUROD6 CBLL2 ABHD5 SNRNP48 MYCBPAP SMYD1 TMCC3 PWWP2A NEDD4L RGN GAB1 TMOD3 PPIA JPT1 RAB27B RYK LHX4 POTEM ASXL1 SMAD4 CRTC3 LRRC8B ZBTB1 RDH11
AGMAT HSD17B11 BTNL9 MMUT G2E3 GATM GREM1 ATXN7L3B SNHG28 PARP11 DIMT1 TTBK2 TMEM217 ENAM ARL5A SUGT1 CELF5 PTGES DGKB MAPK10 KLF17 KCNV2 RNGTT FRMD4B RNASEH2C
CIMAP3 ANO2 PLD1 TRIM44 MYPN TMEM35A MAP7D2 SOX17 SUMO3 NANOS2 CNKSR2 MTFP1 TLL1 ST6GAL1 ADPGK PPM1M ERC2 ACOT8 PRPSAP1 GULP1 GNAT1 PRKN TCTA CIBAR2 MUC4
LMOD3 SV2B ZBTB20 TRAPPC13 PRKCB CFAP77 ING3 CDR2L SUMO2 PRRG1 CAPN2 PTHLH GRM3 SON CTDSP2 TRIM13 TRIM42 UCHL5 UMODL1 SLCO1C1 ENSA MYO1H METTL16 EYS EPS8L3
IVNS1ABP IQCE ATG4A LOXL4 ICA1L KIAA0753 ZNF814 RAB1A CASP4 RUNX3 CCR2 SOS2 DYNAP CBX2 CNGA2 NME9 C1QL3 MCRIP1 PLCB1 NUP50 RLIG1 SRRM4 RIOX2 SYNJ2 ARL15
MTNAP1 CSE1L AIDA CHST13 BEST2 DLST PIGY AKAP5 MED13L MESD DTHD1 RC3H2 HPGDS HCCS RPL36A-HNRNPH2 PITPNC1 AP1G1 GRIA3 PLA2G4E VPS13B MAP1LC3B KRTAP17-1 TEP1 PDGFC TBC1D30
SRSF10 UVSSA ASB14 SCUBE3 GARIN6 RNF144A GNB5 NEUROD1 PTTG1IP ADCY2 PRR5L GRHL2 MRFAP1 INA DLG1 NEK7 CDON CRIP3 PLCG2 INTS4 MTCL3 MAGED2 GABRR1 TNFRSF21 NFYC
CHCHD7 LIPG LRBA PRR23C DCX RAG2 PML PKD2L2 HMGCLL1 GABRA5 MED14 DUSP5 RNF6 FCHSD1 KRTAP5-8 CLASP1 SPOPL NAB1 OXGR1 PIK3CG INHBE IFNA2 CCKAR RETSAT GHR
KMT5B FAM20A WT1 TMEM225B RNF168 CSAG1 DROSHA SRXN1 WDCP FAM133A AKT3 RMND5A TLCD5 TBC1D2B

Gene set: hsa-miR-4635
Link: http://www.targetscan.org/cgi-bin/targetscan/vert_70/targetscan.cgi?mirg=hsa-miR-4635
